GO term: PcG protein complex
Species: Caenorhabditis elegans
Database: Gene Ontology annotations
Description: A chromatin-associated multiprotein complex containing Polycomb Group proteins. In Drosophila, Polycomb group proteins are involved in the long-term maintenance of gene repression, and PcG protein complexes associate with Polycomb group response elements (PREs) in target genes to regulate higher-order chromatin structure.
Identifier: GO:0031519
Synonyms: Polycomb Group protein complex
Parent terms: is a nuclear protein-containing complex
Child terms with annotated genes: ESC/E(Z) complex (4); PRC1 complex (1)
Aspect: cellular component
Evidence codes: EXP inferred from experiment; IBA biological aspect of ancestor; IPI physical interaction

Genes annotated directly (5):
- mes-2 (Histone-lysine N-methyltransferase mes-2): part of, EXP PMID:11320248; IPI with mes-3, mes-6 PMID:15380065
- mes-3 (Polycomb protein mes-3): part of, EXP PMID:11320248; IPI with mes-2, mes-6 PMID:15380065
- mes-6 (Polycomb protein mes-6): part of, EXP PMID:11320248; IPI with mes-2, mes-3 PMID:15380065
- spat-3 (E3 ubiquitin-protein ligase RING2 homolog spat-3): part of, IBA
- ztf-17 (Zinc finger transcription factor family protein 17): part of, IBA

Further genes annotated to more specific terms (3):
- lin-53 (putative histone-binding protein lin-53)
- mig-32 (Polycomb group RING finger protein 3 homolog mig-32)
- rba-1 (putative histone-binding protein rba-1)
